# tertiary granule lumen (GO:1904724)

Organism: Homo sapiens
Source: miEAA, GO Annotations indirect mature

microRNAs (633):
hsa-miR-3134, hsa-miR-379-3p, hsa-miR-891a-3p, hsa-miR-197-3p, hsa-miR-1179, hsa-miR-143-5p, hsa-miR-520a-3p, hsa-miR-4525, hsa-miR-6126, hsa-miR-500b-3p, hsa-miR-6865-3p, hsa-miR-106b-5p, hsa-miR-103a-3p, hsa-miR-7847-3p, hsa-miR-520c-3p, hsa-miR-4786-5p, hsa-miR-4762-3p, hsa-miR-8085, hsa-miR-7106-3p, hsa-miR-4731-5p, hsa-miR-29a-3p, hsa-miR-302c-3p, hsa-miR-106a-5p, hsa-miR-130b-5p, hsa-miR-23c,
hsa-miR-6785-5p, hsa-miR-504-3p, hsa-miR-4712-5p, hsa-miR-6857-3p, hsa-miR-335-5p, hsa-miR-96-3p, hsa-miR-5586-3p, hsa-miR-4466, hsa-miR-4692, hsa-miR-149-3p, hsa-miR-30c-5p, hsa-miR-320e, hsa-miR-3929, hsa-miR-3689c, hsa-miR-6085, hsa-miR-29c-3p, hsa-miR-133a-3p, hsa-miR-4755-3p, hsa-miR-8058, hsa-miR-6807-5p, hsa-miR-6794-3p, hsa-miR-585-5p, hsa-miR-548ai, hsa-miR-139-3p, hsa-miR-199b-5p,
hsa-miR-6791-3p, hsa-miR-1825, hsa-miR-373-5p, hsa-miR-6859-3p, hsa-miR-4691-3p, hsa-miR-21-5p, hsa-miR-93-5p, hsa-miR-4689, hsa-miR-191-5p, hsa-miR-7106-5p, hsa-miR-34a-5p, hsa-miR-760, hsa-miR-202-5p, hsa-miR-15b-5p, hsa-miR-3157-5p, hsa-miR-6873-3p, hsa-miR-6860, hsa-miR-3615, hsa-miR-3934-3p, hsa-miR-3689d, hsa-miR-455-3p, hsa-miR-3184-5p, hsa-miR-181b-5p, hsa-miR-6876-5p, hsa-miR-373-3p,
hsa-miR-200c-3p, hsa-miR-1262, hsa-miR-186-3p, hsa-miR-378g, hsa-miR-128-3p, hsa-miR-489-5p, hsa-miR-650, hsa-miR-4772-3p, hsa-miR-4722-3p, hsa-miR-433-3p, hsa-miR-589-5p, hsa-miR-200a-5p, hsa-miR-4511, hsa-miR-3612, hsa-miR-877-3p, hsa-miR-6867-3p, hsa-miR-542-3p, hsa-miR-493-3p, hsa-miR-6783-3p, hsa-miR-20b-5p, hsa-miR-1322, hsa-miR-4499, hsa-let-7f-2-3p, hsa-miR-329-5p, hsa-miR-6773-5p,
hsa-miR-5579-5p, hsa-miR-548c-3p, hsa-miR-211-5p, hsa-miR-1251-5p, hsa-miR-196b-5p, hsa-miR-302d-3p, hsa-miR-6837-3p, hsa-miR-3159, hsa-miR-4701-3p, hsa-miR-5571-5p, hsa-miR-6833-3p, hsa-miR-4738-3p, hsa-miR-6861-5p, hsa-miR-106a-3p, hsa-miR-4799-3p, hsa-miR-205-3p, hsa-miR-6776-5p, hsa-miR-5194, hsa-miR-6812-3p, hsa-miR-340-5p, hsa-miR-6751-5p, hsa-miR-6792-5p, hsa-miR-132-3p, hsa-miR-4279, hsa-miR-6165,
hsa-miR-137-3p, hsa-miR-5691, hsa-miR-378a-5p, hsa-miR-7114-5p, hsa-miR-502-3p, hsa-miR-616-5p, hsa-miR-888-5p, hsa-miR-651-3p, hsa-miR-661, hsa-miR-374b-3p, hsa-miR-4494, hsa-miR-7977, hsa-miR-4716-5p, hsa-miR-1286, hsa-miR-1185-2-3p, hsa-miR-3128, hsa-miR-570-5p, hsa-miR-203a-5p, hsa-miR-2113, hsa-miR-27b-5p, hsa-miR-3145-5p, hsa-miR-4750-3p, hsa-miR-2467-5p, hsa-miR-1185-1-3p, hsa-miR-4794,
hsa-miR-3689a-3p, hsa-miR-4728-3p, hsa-miR-6840-3p, hsa-miR-30a-5p, hsa-miR-1225-3p, hsa-miR-548s, hsa-miR-7113-3p, hsa-miR-4732-5p, hsa-miR-1285-3p, hsa-miR-130a-5p, hsa-miR-6895-3p, hsa-miR-454-5p, hsa-miR-18a-3p, hsa-miR-6734-5p, hsa-miR-5590-3p, hsa-miR-346, hsa-miR-6516-5p, hsa-miR-4732-3p, hsa-miR-133a-5p, hsa-miR-652-3p, hsa-miR-363-5p, hsa-miR-4768-5p, hsa-miR-6069, hsa-miR-4740-3p, hsa-miR-4539,
hsa-miR-580-3p, hsa-miR-711, hsa-miR-4443, hsa-miR-3190-5p, hsa-miR-124-3p, hsa-miR-6749-3p, hsa-miR-1227-3p, hsa-miR-4781-3p, hsa-miR-1229-3p, hsa-miR-149-5p, hsa-miR-513a-5p, hsa-miR-6843-3p, hsa-miR-510-3p, hsa-miR-4804-3p, hsa-miR-4793-3p, hsa-miR-3663-5p, hsa-miR-615-3p, hsa-miR-4649-5p, hsa-miR-211-3p, hsa-miR-5193, hsa-miR-484, hsa-miR-26b-5p, hsa-miR-5010-5p, hsa-miR-193b-3p, hsa-miR-3934-5p,
hsa-miR-3606-5p, hsa-miR-6726-3p, hsa-miR-4639-3p, hsa-miR-6778-3p, hsa-miR-8066, hsa-miR-6893-5p, hsa-miR-6835-5p, hsa-miR-4726-3p, hsa-miR-942-3p, hsa-miR-6864-5p, hsa-miR-6790-3p, hsa-miR-6720-5p, hsa-miR-4447, hsa-miR-6799-5p, hsa-miR-383-3p, hsa-miR-532-3p, hsa-miR-132-5p, hsa-miR-4768-3p, hsa-miR-892a, hsa-miR-130b-3p, hsa-miR-6728-3p, hsa-miR-5690, hsa-miR-520h, hsa-miR-374c-3p, hsa-miR-6740-3p,
hsa-miR-4524a-3p, hsa-miR-5011-3p, hsa-miR-6131, hsa-miR-554, hsa-miR-30b-3p, hsa-miR-6729-5p, hsa-miR-219b-3p, hsa-miR-7153-5p, hsa-miR-1-3p, hsa-miR-764, hsa-miR-4704-3p, hsa-miR-873-5p, hsa-miR-19b-1-5p, hsa-miR-491-3p, hsa-miR-548m, hsa-miR-372-5p, hsa-miR-873-3p, hsa-miR-6760-5p, hsa-miR-6765-3p, hsa-miR-6731-5p, hsa-miR-1247-3p, hsa-miR-6890-3p, hsa-miR-2278, hsa-miR-4281, hsa-miR-138-1-3p,
hsa-miR-5009-5p, hsa-miR-193b-5p, hsa-miR-4287, hsa-miR-4796-3p, hsa-miR-345-3p, hsa-miR-208a-3p, hsa-miR-6822-3p, hsa-miR-208b-3p, hsa-miR-3689b-3p, hsa-miR-31-5p, hsa-miR-6727-3p, hsa-miR-485-5p, hsa-miR-940, hsa-miR-1470, hsa-miR-6734-3p, hsa-miR-204-5p, hsa-miR-3622b-3p, hsa-miR-3925-3p, hsa-miR-5694, hsa-miR-6808-5p, hsa-miR-4774-3p, hsa-miR-548ag, hsa-miR-1288-5p, hsa-miR-6779-3p, hsa-miR-3152-5p,
hsa-miR-6720-3p, hsa-miR-653-5p, hsa-miR-4468, hsa-miR-501-3p, hsa-miR-526b-3p, hsa-miR-411-3p, hsa-miR-588, hsa-miR-7976, hsa-miR-612, hsa-miR-155-5p, hsa-miR-6732-3p, hsa-miR-3622a-3p, hsa-miR-3672, hsa-miR-4284, hsa-miR-4778-5p, hsa-miR-338-5p, hsa-miR-3162-5p, hsa-miR-4784, hsa-miR-1304-3p, hsa-miR-5588-5p, hsa-miR-552-3p, hsa-miR-769-5p, hsa-miR-1827, hsa-miR-98-5p, hsa-miR-27b-3p,
hsa-miR-4537, hsa-miR-7107-5p, hsa-miR-6851-5p, hsa-miR-885-3p, hsa-miR-148a-5p, hsa-miR-483-3p, hsa-miR-3609, hsa-miR-519c-3p, hsa-miR-3682-5p, hsa-miR-6134, hsa-miR-93-3p, hsa-miR-6736-3p, hsa-miR-130a-3p, hsa-miR-3174, hsa-miR-4252, hsa-miR-627-3p, hsa-miR-539-5p, hsa-miR-5186, hsa-miR-412-3p, hsa-miR-770-5p, hsa-miR-214-3p, hsa-miR-517-5p, hsa-miR-4283, hsa-miR-6515-3p, hsa-miR-4495,
hsa-miR-4753-3p, hsa-miR-4670-3p, hsa-miR-6838-5p, hsa-miR-6757-5p, hsa-miR-6813-5p, hsa-miR-4435, hsa-miR-520b-3p, hsa-miR-6809-3p, hsa-miR-4496, hsa-miR-4703-3p, hsa-miR-23a-3p, hsa-miR-4524b-5p, hsa-miR-92b-3p, hsa-miR-520d-3p, hsa-miR-195-5p, hsa-miR-1260b, hsa-miR-6803-5p, hsa-miR-7-5p, hsa-miR-4430, hsa-miR-593-3p, hsa-miR-595, hsa-miR-6073, hsa-miR-759, hsa-miR-4295, hsa-miR-146b-5p,
hsa-miR-19b-3p, hsa-miR-6754-5p, hsa-miR-296-5p, hsa-miR-4485-5p, hsa-miR-6836-3p, hsa-miR-668-5p, hsa-miR-3671, hsa-miR-6086, hsa-miR-186-5p, hsa-miR-6885-5p, hsa-miR-499a-5p, hsa-miR-6506-5p, hsa-miR-7854-3p, hsa-miR-4513, hsa-miR-7110-3p, hsa-miR-4478, hsa-miR-27a-3p, hsa-miR-544b, hsa-miR-7156-3p, hsa-miR-513c-3p, hsa-miR-301a-3p, hsa-miR-4693-5p, hsa-miR-498-5p, hsa-miR-4680-5p, hsa-miR-151b,
hsa-miR-4787-5p, hsa-miR-7162-3p, hsa-miR-324-5p, hsa-miR-200b-5p, hsa-miR-4318, hsa-miR-4743-3p, hsa-miR-380-3p, hsa-miR-676-5p, hsa-miR-7703, hsa-miR-339-5p, hsa-miR-7845-5p, hsa-miR-5682, hsa-miR-6849-3p, hsa-miR-8082, hsa-miR-6780a-5p, hsa-miR-6884-5p, hsa-miR-4701-5p, hsa-miR-619-5p, hsa-miR-6805-3p, hsa-miR-3664-5p, hsa-miR-4481, hsa-miR-129-1-3p, hsa-miR-3622b-5p, hsa-let-7b-5p, hsa-miR-6754-3p,
hsa-miR-1178-3p, hsa-miR-331-3p, hsa-miR-133b, hsa-miR-142-5p, hsa-miR-122-3p, hsa-miR-4432, hsa-miR-101-3p, hsa-miR-3606-3p, hsa-miR-195-3p, hsa-miR-16-2-3p, hsa-miR-151a-5p, hsa-miR-3191-5p, hsa-miR-2116-3p, hsa-miR-423-5p, hsa-miR-6775-3p, hsa-miR-146a-5p, hsa-miR-1234-3p, hsa-miR-4797-5p, hsa-miR-19b-2-5p, hsa-miR-302e, hsa-miR-4455, hsa-miR-5189-5p, hsa-miR-4441, hsa-miR-4421, hsa-miR-6887-5p,
hsa-miR-377-5p, hsa-miR-1277-5p, hsa-miR-10b-5p, hsa-miR-20a-5p, hsa-miR-4745-5p, hsa-miR-524-5p, hsa-miR-941, hsa-miR-16-5p, hsa-miR-185-5p, hsa-miR-664a-5p, hsa-miR-92a-3p, hsa-miR-6832-5p, hsa-miR-15a-5p, hsa-miR-2052, hsa-miR-140-3p, hsa-miR-6499-3p, hsa-miR-10a-5p, hsa-miR-1301-3p, hsa-miR-744-5p, hsa-miR-1914-3p, hsa-miR-486-5p, hsa-let-7c-5p, hsa-miR-519d-3p, hsa-miR-6828-5p, hsa-miR-6787-3p,
hsa-miR-6868-5p, hsa-miR-16-1-3p, hsa-miR-5701, hsa-miR-622, hsa-miR-4293, hsa-miR-1233-5p, hsa-miR-302a-5p, hsa-miR-4727-5p, hsa-miR-4486, hsa-miR-4433a-3p, hsa-miR-4257, hsa-miR-4472, hsa-miR-513a-3p, hsa-miR-4263, hsa-miR-3613-3p, hsa-miR-6738-5p, hsa-miR-3156-3p, hsa-miR-19a-3p, hsa-miR-4534, hsa-miR-8083, hsa-miR-4476, hsa-miR-6075, hsa-miR-544a, hsa-let-7a-5p, hsa-miR-1252-5p,
hsa-miR-548ba, hsa-miR-505-5p, hsa-miR-4728-5p, hsa-miR-5007-5p, hsa-miR-4687-5p, hsa-miR-302a-3p, hsa-miR-939-3p, hsa-miR-199a-5p, hsa-miR-497-5p, hsa-miR-1273h-5p, hsa-miR-4323, hsa-miR-6793-3p, hsa-miR-551b-5p, hsa-miR-6858-5p, hsa-miR-150-5p, hsa-miR-6883-5p, hsa-miR-877-5p, hsa-miR-324-3p, hsa-miR-320a-3p, hsa-miR-125b-5p, hsa-miR-5010-3p, hsa-miR-935, hsa-miR-6764-5p, hsa-miR-646, hsa-miR-6805-5p,
hsa-miR-6854-3p, hsa-miR-6883-3p, hsa-miR-4514, hsa-miR-548ah-5p, hsa-miR-1226-3p, hsa-miR-6736-5p, hsa-miR-371b-5p, hsa-miR-6869-5p, hsa-miR-6817-3p, hsa-miR-338-3p, hsa-miR-301b-3p, hsa-miR-4290, hsa-miR-4649-3p, hsa-miR-942-5p, hsa-miR-1976, hsa-miR-520d-5p, hsa-miR-922, hsa-miR-7110-5p, hsa-miR-6795-5p, hsa-miR-520g-3p, hsa-miR-23b-3p, hsa-miR-6747-3p, hsa-miR-568, hsa-miR-144-3p, hsa-miR-503-5p,
hsa-miR-8057, hsa-miR-6752-5p, hsa-miR-4469, hsa-miR-3973, hsa-miR-4695-3p, hsa-miR-1291, hsa-miR-645, hsa-miR-24-3p, hsa-miR-5001-3p, hsa-miR-328-5p, hsa-miR-125a-3p, hsa-let-7a-3p, hsa-miR-222-3p, hsa-miR-4695-5p, hsa-miR-451a, hsa-miR-5699-3p, hsa-miR-29b-3p, hsa-miR-371a-5p, hsa-miR-429, hsa-miR-675-5p, hsa-miR-4668-5p, hsa-miR-454-3p, hsa-miR-7109-5p, hsa-miR-3188, hsa-miR-892b,
hsa-miR-451b, hsa-miR-4530, hsa-miR-6818-3p, hsa-miR-6511a-5p, hsa-miR-6881-3p, hsa-miR-143-3p, hsa-miR-6778-5p, hsa-miR-6724-5p, hsa-miR-6738-3p, hsa-let-7e-5p, hsa-miR-3133, hsa-miR-6880-5p, hsa-miR-1281, hsa-miR-372-3p, hsa-miR-302b-3p, hsa-miR-6842-5p, hsa-miR-4790-3p, hsa-miR-6079, hsa-miR-491-5p, hsa-miR-6821-3p, hsa-miR-3150b-3p, hsa-miR-19a-5p, hsa-miR-4684-5p, hsa-miR-9-5p, hsa-miR-640,
hsa-let-7f-5p, hsa-miR-6864-3p, hsa-miR-5698, hsa-miR-6850-3p, hsa-miR-6845-3p, hsa-miR-6777-3p, hsa-miR-3652, hsa-miR-4264, hsa-miR-6829-3p, hsa-miR-6745, hsa-miR-3187-5p, hsa-miR-3975, hsa-miR-593-5p, hsa-miR-6871-3p, hsa-miR-4270, hsa-miR-4301, hsa-miR-4725-5p, hsa-miR-1915-3p, hsa-miR-4303, hsa-miR-9-3p, hsa-miR-6512-3p, hsa-miR-4802-3p, hsa-miR-125b-2-3p, hsa-miR-6855-3p, hsa-miR-3135b,
hsa-miR-607, hsa-miR-103a-2-5p, hsa-miR-4722-5p, hsa-miR-1343-3p, hsa-miR-3666, hsa-miR-6771-3p, hsa-miR-129-2-3p, hsa-miR-921, hsa-miR-224-5p, hsa-miR-4720-5p, hsa-miR-17-5p, hsa-miR-4524a-5p, hsa-miR-1244, hsa-miR-4685-3p, hsa-miR-766-3p, hsa-miR-6779-5p, hsa-miR-122-5p, hsa-miR-5089-5p, hsa-miR-3194-3p, hsa-miR-5589-5p, hsa-miR-508-5p, hsa-miR-6879-3p, hsa-miR-3926, hsa-miR-4634, hsa-miR-92a-2-5p,
hsa-miR-3187-3p, hsa-miR-3667-3p, hsa-miR-1910-3p, hsa-miR-665, hsa-miR-6848-3p, hsa-miR-8087, hsa-miR-520e-3p, hsa-miR-424-5p
